microRNA set: NONHSAG009155
Species: Homo sapiens
Database: miEAA, NPInter mature

microRNAs (3):
- hsa-miR-3184-3p
- hsa-miR-423-5p
- hsa-miR-491-3p
